Organism: Rattus norvegicus
Source: miEAA, miRWalk GO mature

microRNAs (6):
rno-miR-222-3p, rno-miR-499-5p, rno-miR-1-3p, rno-miR-15b-5p, rno-miR-221-3p, rno-miR-16-5p

microRNA set: GO0043029 t cell homeostasis
